Organism: Homo sapiens
Source: Harmonizome dataset GO Biological Process Annotations 2023
Set type: biological process
Association: gene-biological process associations from curated gene annotations
Measurement: association by literature curation

Genes (17):
PTPRC FBLN1 AGO3 EPCAM ACE SOX11 ZFP36L1 KDF1 HNRNPU EIF2AK2 TERT NANOG HMGB2 YAP1 KDM1A GJA1 HMGA2

Gene list: regulation of stem cell proliferation
Any process that modulates the frequency, rate or extent of stem cell proliferation. A stem cell is a cell that retains the ability to divide and proliferate throughout life to provide progenitor cells that can differentiate into specialized cells. (Gene Ontology, GO_0072091)
Link: http://amigo.geneontology.org/amigo/term/GO_0072091
